Organism: Homo sapiens
Source: Enrichr library DepMap CRISPR GeneDependency CellLines 2023
Set type: genes whose CRISPR knockout reduces the fitness of a cancer cell line
Resource: https://depmap.org/

Genes (454):
AAAS, ABRAXAS1, ACTR5, ADAT2, ADAT3, ADH5, ADRM1, ADSS2, AHSA1, AIFM1, AKIRIN1, ALG10, ALG10B, ALG5, ALG6, ALG8, AMBRA1, ANKRD49, APBA2, ARHGAP1, ARHGEF25, ARID4B, ARMC5, ARPP19, ASF1A,
ATP5MC1, ATP5MC2, ATP5MGL, ATXN10, ATXN7L3, ATXN7L3B, AVIL, B4GALNT1, BARD1, BCL6, BMF, BRAP, BRAT1, BRCA2, BTAF1, C17orf58, C18ORF21, C19orf25, C1D, C1QBP, C9orf78, CABIN1, CAD, CALCOCO1, CAND1,
CAPRIN1, CBFB, CCDC12, CCDC6, CCNC, CCP110, CD2BP2, CDCA3, CDK10, CENPO, CENPP, CENPX, CFAP410, CHTF18, CHTF8, CIRSR, CLCC1, CMC1, CNN2, COG4, COG7, COXFA4, CPAP, CPM, CSH2,
CTAGE9, CTBP2, CTC1, CTDNEP1, CTDSP2, CTRB2, CUL2, CWC25, CWF19L1, CYS1, DAXX, DCPS, DCTN1, DDA1, DDI2, DDX17, DDX19A, DHX35, DLST, DNAAF5, DNAJA1, DNAJB6, DNLZ, DOLPP1, DPH6,
DSCC1, DTX3, DUXA, EAF1, EEF1AKMT3, EEFSEC, EIF4E2, ELAVL1, EMC4, EMC6, ENO1, ERCC6L, ESCO2, EXOC8, FAAP100, FAAP20, FAAP24, FAM25A, FANCA, FANCM, FBXL18, FBXO42, FCHO2, FLII, FMNL1,
FNDC3B, FOSL1, FOXO3B, FRAT2, FUBP1, GANAB, GATAD2A, GET1, GGTLC1, GIGYF2, GLMN, GLRX3, GOLGA6B, GOLGA6D, GOLGA8M, GOLGA8N, GOLGA8R, GOLT1B, GON4L, GPAT2, GPATCH1, GPI, GSDMA, GTF3C6, GTSE1,
H2AC7, H2AC8, H3-4, H4C1, H4C5, HAPSTR1, HAX1, HCN2, HDGFL2, HEMK2, HEXIM1, HIKESHI, HMGN1, HMGXB3, HNRNPA1, HNRNPA1L2, HNRNPF, HOXC10, HOXC11, HOXC5, HOXC6, HOXC8, HOXC9, HSD17B12, HSF1,
HSP90AA1, HSP90AB1, HUS1, ICE2, IDH3A, IMMT, IMPDH2, INTS10, INTS13, INTS14, INTS15, IPPK, IST1, ITGAV, ITGB5, ITPK1, JMJD6, JUN, KAT7, KATNB1, KCNC2, KDM8, KHSRP, KIDINS220, KIF18B,
KIF22, KIF2A, KIF2C, KIF5A, KNTC1, KPNA2, KRABD5, KRT31, KRT5, KRT6B, KRT7, KRT73, KRT82, KRT84, KRT85, KRT86, KRTAP19-3, KRTAP9-6, LARP7, LCE1B, LCMT1, LEMD2, LGALS9B, LIG1, LPAR1,
LRRC37A2, LRRC37A3, LSM12, MAP3K4, MAPK14, MAPRE1, MARCHF9, MATR3, MBTD1, MBTPS2, MCMBP, MDM2, MEAF6, MED10, MED16, MED19, MED23, MED24, MED25, MED7, MEIS2, MEMO1, METTL1, METTL25, MIDEAS,
MIPEP, MORF4L1, MRE11, MRPL11, MRPS15, MRPS27, MSL1, MT2A, MTA2, MTF1, MTHFD1, MXRA7, MYOD1, NAA35, NACA2, NAMPT, NASP, NCOA4, NDE1, NEK1, NFATC2IP, NFE2L3, NGLY1, NKAPD1, NKTR,
NPEPPS, NR4A1, NSMCE1, NSMCE2, NSMCE4A, NSUN4, NUDCD1, NUDT17, NUP188, NUP35, NUP37, NUP58, NXT1, OR10A4, ORC3, OS9, OST4, OTUD5, OXSM, PALB2, PCYT2, PDCD6, PDCL3, PDK2, PDS5A,
PGM3, PHF12, PIERCE2, PIP4K2C, PITRM1, PLA2G12A, PLEKHM1, PMVK, PNISR, PNKP, POLE3, POLE4, POLQ, POLR1G, POLR2M, POM121, POT1, POTEH, PPM1D, PPP2R2A, PPP6C, PPP6R3, PQBP1, PRB2, PRDM10,
PRKRIP1, PRPF39, PSME3, PSMG1, PTK2, PTTG1, PYM1, QRICH1, RAB7A, RAD51B, RANBP3, RBM12, RBM15, RCC2, RELA, RFFL, RFK, RHOA, RICTOR, RIF1, RILP, RMI2, RNF168, RORA, RPIA,
RPP25L, RRAGA, RRAS2, RSAD1, RTRAF, RTTN, RUNX1, SAFB, SAMHD1, SCAF4, SCG5, SDHAF2, SEC62, SEMA4C, SETD1B, SFR1, SHOC2, SINHCAF, SKIC2, SLC25A28, SLC25A38, SLC2A1, SLC30A9, SLC35E3, SLC3A2,
SLC7A11, SLC7A5, SLX4, SMPD4, SMS, SNRNP48, SNRPA, SOWAHC, SPAG5, STARD7, STEEP1, STIP1, STT3A, TACC3, TCERG1, TEAD1, TEDC1, TEDC2, TEN1, THAP12, TKT, TMCO5A, TMCO6, TMEM167A, TNNT2,
TNPO1, TOR2A, TPRKB, TRAPPC2L, TRIM43, TRIR, TRMT61A, TSFM, TSLIG3B, TSPAN31, TTC14, TUBD1, TUBE1, TXNRD1, UBAP2L, UBE2G2, UBE2H, UBE2T, UBIAD1, UBR5, UGP2, UMPS, UNC50, UPF3B, USE1,
USF2, USP32, USP50, UTP14A, VEZT, VPS16, VPS29, WAC, WAPL, WDR26, WDR4, WDR73, WWTR1, XPR1, XRCC2, YTHDF2, ZBTB2, ZBTB20, ZEB2, ZFC3H1, ZFP36L1, ZMYND8, ZNF468, ZNF511, ZNF91,
ZNF98, ZNHIT1, ZRANB2, ZWILCH

Gene set: LPS853
